GO term: RNA polymerase I complex
Species: Candidozyma auris
Database: Gene Ontology annotations
Description: RNA polymerase I, one of three nuclear DNA-directed RNA polymerases found in all eukaryotes, is a multisubunit complex; typically it produces rRNAs. Two large subunits comprise the most conserved portion including the catalytic site and share similarity with other eukaryotic and bacterial multisubunit RNA polymerases. The remainder of the complex is composed of smaller subunits (generally ten or more), some of which are also found in RNA polymerase III and others of which are also found in RNA polymerases II and III. Although the core is competent to mediate ribonucleic acid synthesis, it requires additional factors to select the appropriate template.
Identifier: GO:0005736
Synonyms: DNA-directed RNA polymerase I complex
Parent terms: is a DNA-directed RNA polymerase complex; is a nuclear protein-containing complex; part of nucleolus
Aspect: cellular component
Evidence codes: IEA electronic annotation

Genes annotated directly: part of, IEA (4):
B9J08_001295, B9J08_002794, B9J08_003756, B9J08_004999
